# X-linked spermatogenic failure 4

Organism: Homo sapiens
Source: Rat Genome Database disease ontology annotations
Evidence codes: IAGP association of genotype and phenotype

A spermatogenic failure characterized by azoospermia or oligoasthenoteratozoospermia that has material basis in hemizygous mutation in the GCNA gene on chromosome Xq13.1.

Genes annotated directly (1):
- GCNA (germ cell nuclear acidic peptidase): IAGP from ClinVar; IAGP from OMIM; IAGP from ClinVar PMID:25741868

Identifier: DOID:0070595
Synonyms: SPGFX4
Parent terms: is a X-linked monogenic disease; is a spermatogenic failure
